Organism: Arabidopsis thaliana
Source: Gene Ontology annotations
Aspect: biological process
Evidence codes: IBA biological aspect of ancestor

Genes annotated directly (3):
- AT1G15860: involved in, IBA
- AAR3: involved in, IBA
- AT3G12760: involved in, IBA

GO term: positive regulation of protein neddylation
Any process that activates or increases the frequency, rate or extent of protein neddylation.
Identifier: GO:2000436
Synonyms: positive regulation of RUB1-protein conjugation
Parent terms: is a positive regulation of protein modification by small protein conjugation or removal; is a regulation of protein neddylation
Regulates: positively regulates protein neddylation
